GO term: polar microtubule
Species: Macaca mulatta
Database: Gene Ontology annotations
Description: Any of the spindle microtubules that come from each pole and overlap at the spindle midzone. This interdigitating structure consisting of antiparallel microtubules is responsible for pushing the poles of the spindle apart.
Identifier: GO:0005827
Synonyms: pole-to-pole microtubule
Parent terms: is a spindle microtubule; part of spindle pole
Aspect: cellular component
Evidence codes: IEA electronic annotation

Genes annotated directly (3):
- TUBGCP3 (tubulin gamma complex component 3): located in, IEA
- CUL3 (cullin 3): located in, IEA
- KLHL21 (kelch like family member 21): located in, IEA
